Set: peptidase inhibitor activity
Species: Homo sapiens
Database: Harmonizome dataset GO Molecular Function Annotations 2015
Description: Stops, prevents or reduces the activity of a peptidase, any enzyme that catalyzes the hydrolysis peptide bonds. (Gene Ontology, GO_0030414)
Link: http://amigo.geneontology.org/amigo/term/GO:0030414
Set type: molecular function

Genes (163):
A2M, AGT, AHSG, AMBP, ANOS1, APLP2, APP, ARRB1, AVP, BIRC2, BIRC3, BIRC5, BIRC6, BIRC7, BIRC8, BST2, C3, C5, CARD16, CARD17P, CARD18, CAST, CD109, CD27, COL28A1,
COL4A3, COL6A3, COL7A1, CPAMD8, CRB2, CRIM1, CST1, CST11, CST2, CST3, CST4, CST5, CST6, CST7, CST8, CST9, CST9L, CSTA, CSTB, CSTL1, DPEP1, FETUB, FURIN, GAS6, GPC3,
HMSD, HRG, ITIH1, ITIH2, ITIH3, ITIH4, ITIH5, ITIH6, KNG1, LCN1, LEF1, LXN, MT3, NAIP, NGF, NLRC4, NOL3, OPRPN, PAPLN, PCSK1N, PEBP1, PI15, PI16, PI3, PRDX3,
PRDX5, PROS1, PSMF1, PTTG1, R3HDML, RECK, RENBP, RPS6KA1, RPS6KA3, SERPINA1, SERPINA10, SERPINA11, SERPINA12, SERPINA3, SERPINA4, SERPINA5, SERPINA6, SERPINA7, SERPINA9, SERPINB1, SERPINB10, SERPINB11, SERPINB12, SERPINB13, SERPINB2,
SERPINB3, SERPINB4, SERPINB5, SERPINB6, SERPINB7, SERPINB8, SERPINB9, SERPINC1, SERPIND1, SERPINE1, SERPINE2, SERPINE3, SERPINF1, SERPINF2, SERPING1, SERPINH1, SERPINI1, SERPINI2, SLPI, SNCA, SPINK1, SPINK13, SPINK14, SPINK2, SPINK4,
SPINK5, SPINK6, SPINK7, SPINK8, SPINK9, SPINT1, SPINT2, SPINT3, SPINT4, SPOCK1, SPOCK3, SPP2, SSPOP, TFAP2B, TFPI, TFPI2, TIMP1, TIMP2, TIMP3, TIMP4, TNFAIP8, TNFSF14, UCHL5, UMODL1, USP14,
VIL1, WFDC1, WFDC10A, WFDC10B, WFDC12, WFDC13, WFDC2, WFDC3, WFDC5, WFDC8, WFIKKN1, WFIKKN2, XIAP
